# Non-coding RNA: processing

Organism: Caenorhabditis elegans
Source: WormCat

Genes (3):
- larp-1 (La-related protein 1)
- larp-5 (HTH La-type RNA-binding domain-containing protein)
- parn-2 (Target of EGR1 protein 1)
